GO term: DNA clamp loader activity
Species: Escherichia coli K-12
Database: Gene Ontology annotations
Description: Facilitating the opening of the ring structure of the PCNA complex, or any of the related sliding clamp complexes, and their closing around the DNA duplex, driven by ATP hydrolysis.
Identifier: GO:0003689
Synonyms: DNA clamp loading ATPase activity
Parent terms: is a ATP-dependent activity, acting on DNA
Aspect: molecular function
Evidence codes: IDA direct assay; NAS non-traceable author statement

Genes annotated directly (3):
- holB (DNA polymerase III subunit delta'): enables, IDA PMID:9927437
- DnaX-tau: enables, IDA PMID:9927437
- holA (DNA polymerase III subunit delta): enables, IDA PMID:9927437

Complexes and other annotated entities (2):
- DNA polymerase III clamp loader complex: enables, IDA PMID:17210572
- TRCF-UvrA complex: enables, NAS PMID:22331906
